Set: positive regulation of interferon-alpha production
Species: Homo sapiens
Database: Harmonizome dataset GO Biological Process Annotations
Description: Any process that activates or increases the frequency, rate, or extent of interferon-alpha production. (Gene Ontology, GO_0032727)
Link: http://amigo.geneontology.org/amigo/term/GO:0032727
Set type: biological process
Association: gene-biological process associations from curated gene annotations
Measurement: association by literature curation

Genes (14):
- HSPD1 (heat shock protein family D (Hsp60) member 1)
- IFIH1 (interferon induced with helicase C domain 1)
- IRF3 (interferon regulatory factor 3)
- IRF5 (interferon regulatory factor 5)
- IRF7 (interferon regulatory factor 7)
- MAVS (mitochondrial antiviral signaling protein)
- RIGI (RNA sensor RIG-I)
- RIPK2 (receptor interacting serine/threonine kinase 2)
- TBK1 (TANK binding kinase 1)
- TLR3 (toll like receptor 3)
- TLR4 (toll like receptor 4)
- TLR7 (toll like receptor 7)
- TLR8 (toll like receptor 8)
- TLR9 (toll like receptor 9)
